Organism: Homo sapiens
Source: miEAA, NPInter mature

microRNAs (40):
- hsa-miR-10a-3p
- hsa-miR-1202
- hsa-miR-1260b
- hsa-miR-1283
- hsa-miR-1468-5p
- hsa-miR-146a-3p
- hsa-miR-146b-3p
- hsa-miR-15a-3p
- hsa-miR-15b-3p
- hsa-miR-16-1-3p
- hsa-miR-1908-5p
- hsa-miR-195-3p
- hsa-miR-1976
- hsa-miR-29a-3p
- hsa-miR-29b-2-5p
- hsa-miR-29c-3p
- hsa-miR-3141
- hsa-miR-3148
- hsa-miR-3151-5p
- hsa-miR-3194-5p
- hsa-miR-369-3p
- hsa-miR-374a-3p
- hsa-miR-374b-3p
- hsa-miR-424-3p
- hsa-miR-4282
- hsa-miR-433-3p
- hsa-miR-451a
- hsa-miR-497-3p
- hsa-miR-517b-3p
- hsa-miR-520d-3p
- hsa-miR-524-3p
- hsa-miR-542-3p
- hsa-miR-545-3p
- hsa-miR-548c-3p
- hsa-miR-551b-3p
- hsa-miR-600
- hsa-miR-663a
- hsa-miR-664a-3p
- hsa-miR-6838-5p
- hsa-miR-744-3p

microRNA set: HSPG2
